Gene set: NBQX
Species: Homo sapiens
Database: Harmonizome dataset DGIdb Drug Targets 2026
Link: https://dgidb.org/results?searchType=drug&searchTerms=NBQX
Set type: drug
Association: protein-drug associations by data aggregation and curation
Measurement: association by data aggregation

Genes (15):
- ARSA (arylsulfatase A)
- GRIA1 (glutamate ionotropic receptor AMPA type subunit 1)
- GRIK1 (glutamate ionotropic receptor kainate type subunit 1)
- GRIA4 (glutamate ionotropic receptor AMPA type subunit 4)
- GRIA3 (glutamate ionotropic receptor AMPA type subunit 3)
- GRIA2 (glutamate ionotropic receptor AMPA type subunit 2)
- GRIN1 (glutamate ionotropic receptor NMDA type subunit 1)
- GRIN2A (glutamate ionotropic receptor NMDA type subunit 2A)
- GRIN2B (glutamate ionotropic receptor NMDA type subunit 2B)
- RECQL (RecQ like helicase)
- APEX1 (apurinic/apyrimidinic endodeoxyribonuclease 1)
- HPGD (15-hydroxyprostaglandin dehydrogenase)
- POLK (DNA polymerase kappa)
- MAPT (microtubule associated protein tau)
- VDR (vitamin D receptor)
